Organism: Homo sapiens
Source: MSigDB 2026.2.Hs, WikiPathways

Members (22):
- PLCG1 (phospholipase C gamma 1)
- LCP2 (lymphocyte cytosolic protein 2)
- PTPN6 (protein tyrosine phosphatase non-receptor type 6)
- VAV1 (vav guanine nucleotide exchange factor 1)
- TNF (tumor necrosis factor)
- TYROBP (transmembrane immune signaling adaptor TYROBP)
- HLA-C (major histocompatibility complex, class I, C)
- PRKCQ (protein kinase C theta)
- FYN (FYN proto-oncogene, Src family tyrosine kinase)
- KIR2DL3 (killer cell immunoglobulin like receptor, two Ig domains and long cytoplasmic tail 3)
- PRKCA (protein kinase C alpha)
- RAC1 (Rac family small GTPase 1)
- PTPN2 (protein tyrosine phosphatase non-receptor type 2)
- SYK (spleen associated tyrosine kinase)
- ITPR1 (inositol 1,4,5-trisphosphate receptor type 1)
- LAT (linker for activation of T cells)
- CSF2 (colony stimulating factor 2)
- NLRP7 (NLR family pyrin domain containing 7)
- IFNG (interferon gamma)
- ELF3 (E74 like ETS transcription factor 3)
- NLRP2 (NLR family pyrin domain containing 2)
- KIR2DL1 (killer cell immunoglobulin like receptor, two Ig domains and long cytoplasmic tail 1)

Set: WP_HLA_C_ALLOTYPES_INTERACTIONS_WITH_KIR_ON_DNK_CELLS
HLA C allotypes interactions with KIR on dNK cells
Exact source: WP5580
